Organism: Danio rerio
Source: Gene Ontology annotations
Aspect: biological process
Evidence codes: IBA biological aspect of ancestor; IEA electronic annotation

Genes annotated directly (2):
- tmem259 (transmembrane protein 259): involved in, IBA
- rnft2 (ring finger protein, transmembrane 2): involved in, IEA

GO term: positive regulation of ERAD pathway
Any process that activates or increases the frequency, rate or extent of ERAD pathway.
Identifier: GO:1904294
Synonyms: positive regulation of endoplasmic reticulum-associated degradation; up regulation of endoplasmic reticulum-associated degradation; up regulation of ERAD pathway; up-regulation of endoplasmic reticulum-associated degradation; up-regulation of ERAD pathway; upregulation of endoplasmic reticulum-associated degradation
Parent terms: is a positive regulation of proteasomal protein catabolic process; is a regulation of ERAD pathway; is a positive regulation of response to endoplasmic reticulum stress
Regulates: positively regulates ERAD pathway
